# GOBP_NEGATIVE_REGULATION_OF_ADAPTIVE_IMMUNE_RESPONSE

Organism: Homo sapiens
Source: MSigDB 2026.2.Hs, GO biological process

negative regulation of adaptive immune response

Members (65):
- SMAD7 (SMAD family member 7)
- UFL1 (UFM1 specific ligase 1)
- CD46 (CD46 molecule)
- IL4I1 (interleukin 4 induced 1)
- HLA-F (major histocompatibility complex, class I, F)
- FOXP3 (forkhead box P3)
- NCKAP1L (NCK associated protein 1 like)
- KLRC1 (killer cell lectin like receptor C1)
- CD160 (CD160 molecule)
- CEACAM1 (CEA cell adhesion molecule 1)
- FCGR2B (Fc gamma receptor IIb)
- IL18 (interleukin 18)
- IL6ST (interleukin 6 cytokine family signal transducer)
- CR2 (complement C3d receptor 2)
- SUSD4 (sushi domain containing 4)
- IL12A (interleukin 12A)
- LGALS1 (galectin 1)
- STAT5A (signal transducer and activator of transcription 5A)
- LAG3 (lymphocyte activating 3)
- LILRB1 (leukocyte immunoglobulin like receptor B1)
- CR1 (complement C3b/C4b receptor 1 (Knops blood group))
- USP5 (ubiquitin specific peptidase 5)
- HLA-G (major histocompatibility complex, class I, G)
- CD69 (CD69 molecule)
- ARG1 (arginase 1)
- ASCL2 (achaete-scute family bHLH transcription factor 2)
- JAK3 (Janus kinase 3)
- HAVCR2 (hepatitis A virus cellular receptor 2)
- CD80 (CD80 molecule)
- ZC3H12A (zinc finger CCCH-type containing 12A)
- PDCD1 (programmed cell death 1)
- HFE (homeostatic iron regulator)
- LOXL3 (lysyl oxidase like 3)
- IL18BP (interleukin 18 binding protein)
- MAPK3 (mitogen-activated protein kinase 3)
- AHR (aryl hydrocarbon receptor)
- CD274 (CD274 molecule)
- C4BPB (complement component 4 binding protein beta)
- TBX21 (T-box transcription factor 21)
- PARP3 (poly(ADP-ribose) polymerase family member 3)
- TNFSF18 (TNF superfamily member 18)
- TNFSF4 (TNF superfamily member 4)
- SAMSN1 (SAM domain, SH3 domain and nuclear localization signals 1)
- IFNB1 (interferon beta 1)
- IL2 (interleukin 2)
- IL33 (interleukin 33)
- IL27RA (interleukin 27 receptor subunit alpha)
- C4BPA (complement component 4 binding protein alpha)
- KLRD1 (killer cell lectin like receptor D1)
- FOXJ1 (forkhead box J1)
- LGALS9 (galectin 9)
- EBI3 (Epstein-Barr virus induced 3)
- ALOX15 (arachidonate 15-lipoxygenase)
- TNFRSF14 (TNF receptor superfamily member 14)
- BTLA (B and T lymphocyte associated)
- XCL1 (X-C motif chemokine ligand 1)
- RC3H1 (ring finger and CCCH-type domains 1)
- PTPRC (protein tyrosine phosphatase receptor type C)
- IL33R (interleukin 33 receptor)
- RC3H2 (ring finger and CCCH-type domains 2)
- CR1L (complement C3b/C4b receptor 1 like)
- LILRB4 (leukocyte immunoglobulin like receptor B4)
- IFNA2 (interferon alpha 2)
- IL12RB2 (interleukin 12 receptor subunit beta 2)
- SLAMF1 (signaling lymphocytic activation molecule family member 1)

Exact source: GO:0002820
